Organism: Escherichia coli K-12
Source: Gene Ontology annotations
Aspect: molecular function
Evidence codes: IBA biological aspect of ancestor; IDA direct assay; IEA electronic annotation; IMP mutant phenotype; IPI physical interaction; ISM sequence model; ISS sequence or structural similarity; NAS non-traceable author statement

Genes annotated directly (19):
- cysN (sulfate adenylyltransferase subunit 1): enables, IEA; ISS PMID:1730615
- era (30S ribosomal subunit maturation GTPase Era): enables, IDA PMID:3097637; IEA
- feoB (Fe(2(+)) transporter FeoB): enables, IMP PMID:12446835; IEA; ISM PMID:12446835
- ffh (signal recognition particle protein component): enables, IDA PMID:7612669; IMP PMID:7612669; IEA
- folE (GTP cyclohydrolase 1): enables, IDA PMID:821948
- ftsZ (cell division protein FtsZ): enables, IDA PMID:1528267; IDA PMID:1528268; IEA
- hflX (ribosome rescue factor HflX): enables, IDA PMID:19181811; IEA
- mcrB (5-methylcytosine-specific restriction enzyme subunit McrB;mcrB-S): enables, IDA PMID:7781618
- mnmE (5-carboxymethylaminomethyluridine-tRNA synthase GTPase subunit): enables, IDA PMID:10601028; IEA
- mobB (molybdopterin-guanine dinucleotide biosynthesis adaptor protein): enables, IDA PMID:9219527; IEA; IBA
- mukB (chromosome partitioning protein MukB): enables, IDA PMID:1464330
- obgE (GTPase ObgE): enables, IDA PMID:11555285; IEA; IBA
- pdeR (cyclic di-GMP phosphodiesterase PdeR): enables, IDA PMID:23708798
- prfC (peptide chain release factor RF3): enables, IDA PMID:24214994; IEA
- selB (selenocysteyl-tRNA-specific translation elongation factor): enables, IDA PMID:2531290; IEA
- tufA (translation elongation factor Tu 1): enables, IDA PMID:29546243; IEA
- yajQ (nucleotide binding protein YajQ): enables, IDA PMID:12381839
- ycjX (DUF463 domain-containing protein YcjX): enables, ISS
- yihA (GTP-binding protein YihA): enables, IDA PMID:12880769; IEA

Genes annotated directly: enables, IEA (17):
- fusA (elongation factor G)
- yfjP (putative GTP-binding protein YfjP)
- ftsY (signal recognition particle receptor)
- IF-2
- rapZ (RNase adaptor protein RapZ)
- rdcA (regulator of diguanylate cyclase RdcA)
- mobA (molybdenum cofactor guanylyltransferase)
- tufB (translation elongation factor Tu 2)
- lepA (30S ribosomal subunit biogenesis factor LepA)
- argK (methylmalonyl-CoA mutase-interacting GTPase YgfD)
- der (50S ribosomal subunit stability factor)
- purA (adenylosuccinate synthetase)
- ychF (redox-responsive ATPase YchF)
- bipA (50S ribosomal subunit assembly factor BipA)
- ykfA (putative GTP-binding protein YkfA)
- moaA (GTP 3',8'-cyclase)
- rsgA (ribosome small subunit-dependent GTPase A)

Complexes and other annotated entities (4):
- dosPC diguanylate cyclase/c-di-GMP phosphodiesterase complex: enables, IDA PMID:19764732
- Elongation Factor TU-TS, tufB variant: enables, IPI PMID:11772013
- McrBC 5-methylcytosine-specific restriction endonuclease complex: enables, IPI PMID:31296862
- tRNA uridine 5-carboxymethylaminomethyl modification complex: enables, NAS PMID:12730230

GO term: GTP binding
Binding to GTP, guanosine triphosphate.
Identifier: GO:0005525
Parent terms: is a guanyl ribonucleotide binding; is a purine ribonucleoside triphosphate binding; is a anion binding
